FOXR1 (forkhead box R1)
Homo sapiens, ChEA3, GTEx co-expression library

Content: the 300 genes whose expression follows the factor's most closely across GTEx samples

Co-expressed genes (300):
ACTL8, ANHX, MAGEC2, MAGEA4, PASD1, MAGEB2, PRAME, DMRT1, TFDP3, TOPAZ1, MAGEC1, SSX3, MAGEA3, RBMXL3, TRIM60, DCAF4L1, TEX101, MEIOSIN, LUZP4, TSPYL6, ESX1, DCAF4L2, ASZ1, MEIOB, FMR1NB,
SMC1B, SPO11, DAZL, ZCWPW1, CTCFL, SYCP3, MAGEA1, SYCP1, DMRTC2, PRR23A, PAGE1, CCDC172, DPEP3, MAGEB6, PPP4R3C, TAF7L, MAGEA6, PAGE5, RNF17, LINC01019, MAGEB1, MAJIN, STK31, PRR23B, C5orf47,
TERB1, ZNF541, TDRD12, PIWIL2, PRDM9, CHEK2P2, TKTL1, STAG3, TDRD1, C19orf84, TDRG1, C18orf63, TRIM71, VRTN, FKBP6, TEX14, RBM46, MOV10L1, TRPC5OS, RAD51AP2, HORMAD1, VCX3A, CST9L, DMRTB1, MORC1,
DDX4, TSPY2, DEFB123, DDX43, MAGEB10, FATE1, CCNB3, HORMAD2, SAGE1, TEX19, ISYNA1, FBXO47, FOXR2, CMTR1, EID3, GSTM3, TDRD5, SLC25A31, MAGEB4, ADAD2, KASH5, DEFB119, DCAF12L1, HENMT1, MAGEA11,
SEPTIN14, LINC02116, KDM1A, RBM44, ANKRD31, IHO1, SYNGR4, TOMM34, LINC01511, KIAA1210, DCAF8L1, EZHIP, PRR19, NANOS2, NR6A1, KRABD1, MAGEB3, LINC01148, NPAP1, TCAM1P, TEX30, PNMA6E, GGA1, CCDC73, SYCE1,
PSMA8, LINC00564, MAGEB16, HSF2BP, EPPIN, PRND, RBMXL2, KCTD19, SYCP2, RAD9B, INCA1, HERC5, LINC01206, TUBB4B, KDM5B, SPATA22, ZNF560, NUP188, PAGE2, EXD1, BTBD18, IFT122, PLEKHG4, REEP6, KIF24,
MAGEA10, OOSP2, ZPBP2, PRRC2A, WDR62, PRDM7, ZNF729, STRN4, LIN28B, LINC01838, DNAJC5G, SUPT5H, GDPD4, TESMIN, MRGBP, RTL9, DPPA2, SLC52A3, GLUD2, NAA11, FAM9A, PKMYT1, MAEL, SLC25A3P1, COX6B2,
AURKC, RHOXF2, DSCR8, SSX1, WFDC6, SENP1, FAR2P1, TSPY10, LINC00661, VCX2, LINC00837, REDIC1, SYCE2, ASB9, CCDC158, COX8C, GPR137, SPDYA, LINC01606, PPM1G, SCAND3, BUD23, NUP210L, LINC01692, PHF7,
TUBA3D, SAYSD1, TUBA3C, C5orf58, C9orf43, LINC00567, MEIOC, ATP8B5P, SRRM2-AS1, XRCC6, MEX3B, NLRP4, ZNF473, SHCBP1L, DPY19L2P2, SLC6A10P, PIWIL1, LINC01015, IFI27L1, RAD17, YBX2, RPL39L, SPATA33, FBRS, TBL2,
BOLL, GLB1L, SYCE3, BAG6, TERB2, TSPY1, XAGE5, KDM4D, DBF4B, C2orf78, CETN3, GSC2, LINC00477, REXO5, STKLD1, ANKRD30BL, PRSS38, FAM228A, LINC02367, DNAAF8, SPINK2, LINC00879, FAM225A, TKTL2, CCDC87,
WNK3, TPRX1, CCDC157, TTC21A, HSF5, TDRD10, LINC00930, TDRD9, SPATA8, DNAH8, LINC01647, LDHAL6B, FOXN4, CCDC150, TSPYL5, ZPBP, C1orf146, LEF1-AS1, HDGFL1, PHF8, BRD8, TGIF2LY, WDR87, RHOXF2B, LINC02076,
LINC01030, LINC02901, MYADML, RAE1, CT47B1, PFN4, DOT1L, SPESP1, AGBL5, SAP130, GTSF1, TCP10L3, SRRT, OOEP, REC114, LRRC36, GAB4, CATSPERG, ABCA17P, FAM225B, SLC9C2, CNTD1, PCSK4, GDF9, SLC9B1
